Organism: Caenorhabditis elegans
Source: WormEnrichr library Coexpression Predicted GO Biological Process 2018
Set type: genes predicted for the term from their co-expression with genes already linked to it

Genes (200):
evl-14, zyg-9, teg-4, par-4, piki-1, vps-11, vps-18, ints-2, dpy-26, apc-1, csk-1, let-418, ogt-1, gex-3, dhc-1, cogc-1, F10G7.10, rrf-3, ttc-7, rme-6, plx-1, npp-3, dpy-22, epg-5, ssl-1,
pek-1, spr-5, atg-2, cls-3, agl-1, mes-3, phf-10, sftb-1, unc-26, cdh-3, dnc-1, trr-1, mtm-3, vps-16, atm-1, cua-1, sin-3, phkb-1, lat-1, dcr-1, xpo-1, znfx-1, cpsf-1, top-2, tol-1,
unc-33, ptp-3, aap-1, chd-3, apc-17, met-2, vps-50, polq-1, W07E11.1, spt-5, rad-50, pkn-1, hmp-1, sax-7, ebax-1, T16G12.6, ppk-3, cnt-2, rha-2, scc-2, lex-1, lpd-3, him-1, atl-1, athp-2,
apr-1, trpp-8, F55F10.1, F46F11.1, let-363, vab-1, vps-41, smg-1, dpy-28, lin-36, dcap-2, srgp-1, hmp-2, spr-4, sma-1, nmy-2, tbc-9, scc-3, vps-13D, aspm-1, sax-3, npp-14, smgl-1, mtk-1, soap-1,
depd-5, ints-1, sax-2, sdc-1, R05D3.12, let-526, sma-9, hecd-1, panl-2, snf-6, toe-1, unc-73, pole-1, hpo-11, ama-1, cam-1, magi-1, mep-1, pezo-1, cbp-1, npp-15, daf-8, tftc-1, egl-27, unc-71,
his-67, pifk-1A, rbc-1, ani-1, nfi-1, sel-2, phka-1, lin-38, rbr-2, taf-1, hgap-2, lsy-12, eel-1, mlst-8, rgr-1, bmk-1, sur-2, ubr-1, prp-8, isw-1, let-765, ced-5, rpm-1, set-16, ubr-5,
lin-13, lin-59, ten-1, cmtr-1, tag-151, lrp-2, ddb-1, cand-1, smc-4, rde-1, lars-1, fbxl-3, let-711, sptf-3, npp-21, his-48, npp-10, psme-4, nsy-1, cdh-4, spc-1, vps-15, gcn-2, ced-7, tbc-11,
wnk-1, gck-4, coh-1, lin-12, unc-40, afd-1, rod-1, rme-8, tra-2, lrk-1, emb-5, rin-1, vps-34, mrck-1, gon-4, snx-27, smk-1, tbck-1, pad-1, tam-1, mel-28, parg-1, sdc-3, snrp-200, npp-6

Gene set: regulation of macroautophagy (GO:0016241)
